sterile (part 4 of 5)
Caenorhabditis elegans, WormBase phenotype annotations

Animals generate defective gametes, are otherwise unable to reproduce or they generate progeny that are unable to reproduce.

Identifier: WBPhenotype:0000688
Synonyms: semi sterile
Parent terms: is a fertility reduced
Child terms with annotated genes: male sterile (34); hermaphrodite sterile (1062); sterile progeny (805); adult-onset sterility (1)
Further genes annotated only to more specific terms: 660

Genes whose perturbation gives this phenotype, continued:
- npp-21: (allele) WB:WBVar00250530; (allele) WB:WBVar00251754
- npp-3: (RNAi) WBPaper00006202
- npp-4: (RNAi) WBPaper00040559
- npp-5: (allele) WB:WBVar00251822
- npp-6: (allele) WB:WBVar00252834
- npp-7: (RNAi) WBPaper00038381; (RNAi) WBPaper00040559
- npp-8 (Nucleoporin Nup133/Nup155-like C-terminal domain-containing protein;Nucleoporin Nup133/Nup155-like N-terminal domain-containing protein;Nucleoporin_N domain-containing protein): (allele) WB:WBVar00251387
- npr-5: (allele) WB:WBVar00250483
- nprl-2: (allele) WB:WBVar01429594
- nra-1: (RNAi) WBPaper00026635
- nra-2: (RNAi) WBPaper00026635
- nrde-2: (allele) WBPaper00036380
- nsf-1: (allele) WB:WBVar00251126; (RNAi) WBPaper00025163; (RNAi) WBPaper00038381; 1 more
- nspb-1: (RNAi) WBPaper00038381
- nspb-2: (RNAi) WBPaper00038381
- nspb-3: (RNAi) WBPaper00038381
- nspb-4: (RNAi) WBPaper00038381
- nspb-5: (RNAi) WBPaper00038381
- nspd-7 (Nematode Specific Peptide family, group D): (allele) WB:WBVar02146296
- nssp-4: (RNAi) WBPaper00040559
- nssp-7: (allele) WB:WBVar00250129
- nssp-84: (allele) WB:WBVar02125157
- nst-1 (Guanine nucleotide-binding protein-like 3 homolog): (RNAi) WBPaper00040559
- nstp-10: (RNAi) WBPaper00027135
- nstp-6: (RNAi) WBPaper00027756
- nsun-1: (allele) WB:WBVar01473815
- nsy-1: (allele) WB:WBVar00249856
- nsy-7: (allele) WB:WBVar00251889
- nth-1: (RNAi) WBPaper00027135
- ntl-2.1: (RNAi) WBPaper00029258; (RNAi) WBPaper00040559
- ntl-3: (RNAi) WBPaper00029258
- nuaf-1: (allele) WB:WBVar00249649
- nubp-1: (allele) WB:WBVar00252362
- nud-1: (allele) WB:WBVar00252604; (allele) WB:WBVar02141194; (allele) WB:WBVar02144946; 1 more
- nuo-1: (RNAi) WBPaper00040984
- nuo-2: (allele) WB:WBVar00597547
- nuo-3: (RNAi) WBPaper00036019
- nuo-5 (NADH-ubiquinone oxidoreductase 75 kDa subunit, mitochondrial): (allele) WB:WBVar00251592
- nuo-6: (RNAi) WBPaper00029258
- nurf-1: (allele) WB:WBVar00090819; (RNAi) WBPaper00027681
- nxt-1: (RNAi) WBPaper00040559
- oaz-1: (allele) WB:WBVar00251615
- obr-4: (allele) WB:WBVar02147002
- ocrl-1: (allele) WB:WBVar00249769; (allele) WB:WBVar00249790; (allele) WB:WBVar00249803
- oct-1: (allele) WB:WBVar00250392
- odd-2: (allele) WB:WBVar00250145
- ogdh-1: (allele) WB:WBVar02125190; (RNAi) WBPaper00040984
- oig-4: (allele) WB:WBVar00252361
- olrn-1: (allele) WB:WBVar00249699
- ooc-4: (allele) WB:WBVar00144546
- oops-1: (allele) WB:WBVar01474024; (RNAi) WBPaper00038381
- orai-1: (RNAi) WBPaper00038381
- orc-1 (Origin recognition complex subunit 1): (allele) WB:WBVar01473788; (RNAi) WBPaper00029258; (RNAi) WBPaper00036019
- orc-2: (allele) WB:WBVar01474101; (allele) WB:WBVar01474388
- orc-3: (allele) WB:WBVar02125129
- orc-5: (allele) WB:WBVar02125548
- osm-6: (allele) WB:WBVar00251808
- ost-1: (allele) WB:WBVar00249988; (allele) WB:WBVar01474221; (RNAi) WBPaper00003285
- ostb-1: (allele) WB:WBVar02145162; (RNAi) WBPaper00038381
- ostd-1: (RNAi) WBPaper00038381
- paa-1: (allele) WB:WBVar00249687; (RNAi) WBPaper00038381
- pab-1: (allele) WBPaper00036731; (RNAi) WBPaper00029258; (RNAi) WBPaper00032287; 4 more
- pab-2: (allele) WB:WBVar02146689; (RNAi) WBPaper00028381
- pabp-2: (RNAi) WBPaper00032287
- pac-1: (allele) WB:WBVar02147044
- pad-1: (RNAi) WBPaper00029258
- pak-1: (allele) WB:WBVar00249451
- pals-26: (RNAi) WBPaper00029258
- pam-1: (allele) WB:WBVar00249771
- pap-1 (Poly(A) polymerase): (RNAi) WBPaper00029258; (RNAi) WBPaper00038381
- paqr-2: (allele) WBPaper00039827; (RNAi) WBPaper00029258
- par-1: (allele) WBPaper00035176; (allele) WB:WBVar00251397; (RNAi) WBPaper00027135
- par-2: (allele) WB:WBVar00088022
- par-3: (allele) WBPaper00052939; (allele) WB:WBVar00250965; (allele) WB:WBVar00251561
- par-4: (allele) WB:WBVar00088023
- par-6: (allele) WB:WBVar00250418; (RNAi) WBPaper00029258
- pars-1: (RNAi) WBPaper00038381
- pas-1 (Proteasome subunit alpha type-6): (allele) WBPaper00056554
- pas-3 (Proteasome subunit alpha type-4): (allele) WB:WBVar02146649; (RNAi) WBPaper00038381
- pas-4: (RNAi) WBPaper00038381
- pas-5 (Proteasome subunit alpha type-5): (allele) WBPaper00032182; (RNAi) WBPaper00038381
- pas-6: (allele) WB:WBVar00250903; (RNAi) WBPaper00038381
- pat-10 (EF-hand domain-containing protein): (RNAi) WBPaper00013408; (RNAi) WBPaper00038381
- pat-12: (allele) WB:WBVar00251200
- pat-2: (RNAi) WBPaper00027756; (RNAi) WBPaper00027135
- pat-3: (allele) WB:WBVar00241557; (RNAi) WBPaper00038381
- pat-4: (RNAi) WBPaper00038381
- pat-6 (Paralyzed arrest at two-fold protein 6): (allele) WB:WBVar00251794
- patr-1: (allele) WB:WBVar00252234; (RNAi) WBPaper00026635; (RNAi) WBPaper00029258
- pax-3: (allele) WB:WBVar00250736
- paxt-1 (Partner of xrn-2 protein 1): (RNAi) WBPaper00044759
- pbo-1: (allele) WB:WBVar00252329
- pbrm-1: (RNAi) WBPaper00027756
- pbs-1: (RNAi) WBPaper00038381
- pbs-2: (allele) WBPaper00056554; (RNAi) WBPaper00038381
- pbs-3: (RNAi) WBPaper00038381
- pbs-4: (RNAi) WBPaper00038381
- pbs-5: (allele) WBPaper00056554; (RNAi) WBPaper00038381
- pbs-6: (RNAi) WBPaper00038381
- pbs-7: (RNAi) WBPaper00038381
- pcf-11: (RNAi) WBPaper00038381
- pcn-1: (allele) WB:WBVar00251986; (RNAi) WBPaper00038381
- pdcd-2: (RNAi) WBPaper00027756
- pde-3: (allele) WB:WBVar00250958
- pde-5: (RNAi) WBPaper00029258
- pdha-1: (RNAi) WBPaper00040984
- pdhb-1: (allele) WB:WBVar02141097
- pdi-2 (Protein disulfide-isomerase 2): (allele) WB:WBVar00249719
- peb-1: (RNAi) WBPaper00027756
- perm-1 (Epimerase domain-containing protein): (RNAi) WBPaper00038381
- perm-2: (RNAi) WBPaper00038381
- perm-3: (RNAi) WBPaper00038381
- perm-4: (RNAi) WBPaper00038381
- perm-5: (allele) WB:WBVar00253017; (RNAi) WBPaper00038381
- pes-8: (RNAi) WBPaper00038381
- pfd-2: (RNAi) WBPaper00029258
- pfd-6: (allele) WB:WBVar00252179; (allele) WB:WBVar00252367
- pfk-1.1: (allele) WB:WBVar00604014
- pfs-2: (allele) WB:WBVar00252369
- pgl-1: (allele) WBPaper00041558; (allele) WB:WBVar00251688; (allele) WB:WBVar00251708
- pgm-3: (RNAi) WBPaper00038381
- pgs-1: (allele) WBPaper00040537
- pha-1: (allele) WB:WBVar00252225; (allele) WB:WBVar00252293; (RNAi) WBPaper00027756; 2 more
- pha-2: (allele) WB:WBVar00251003
- pha-3: (allele) WBPaper00001709
- pha-4: (allele) WB:WBVar00252989; (RNAi) WBPaper00029258; (RNAi) WBPaper00036019
- phb-1: (allele) WBPaper00035277; (RNAi) WBPaper00006039
- phb-2: (allele) WB:WBVar00251789; (RNAi) WBPaper00006039
- phf-15: (allele) WB:WBVar00252530
- phkg-1 (Protein kinase domain-containing protein;phosphorylase kinase): (RNAi) WBPaper00040984
- phm-2: (allele) WBPaper00038523
- pho-1: (RNAi) WBPaper00029258
- phy-4: (allele) WB:WBVar00250059
- pid-3: (allele) WB:WBVar00251304
- pie-1: (allele) WB:WBVar00317384; (RNAi) WBPaper00040984
- pifk-1A: (allele) WB:WBVar01473850
- piga-1: (allele) WB:WBVar01473770
- pigk-1: (allele) WB:WBVar00251581
- pigm-1: (allele) WB:WBVar00252089
- pign-1: (allele) WB:WBVar00296714
- pigo-1: (allele) WB:WBVar00250868
- pigv-1 (GPI mannosyltransferase pigv-1): (RNAi) WBPaper00029258
- pir-1: (allele) WB:WBVar00250488
- pis-1: (allele) WB:WBVar00250552
- pisy-1: (allele) WB:WBVar00251094
- pitr-1: (allele) WB:WBVar00252355
- pitr-3: (allele) WB:WBVar01429590
- pkg-2: (RNAi) WBPaper00027756
- plc-1: (allele) WB:WBVar00249767; (RNAi) WBPaper00027756; (RNAi) WBPaper00038381
- plc-3: (allele) WB:WBVar00250336; (RNAi) WBPaper00024307; (RNAi) WBPaper00038381; 2 more
- plc-4: (allele) WB:WBVar00250512
- plk-1: (allele) WB:WBVar00251575; (RNAi) WBPaper00032251
- plk-2: (RNAi) WBPaper00032251
- plp-1: (allele) WBPaper00046541
- plrg-1: (RNAi) WBPaper00029258; (RNAi) WBPaper00036244; (RNAi) WBPaper00038381
- pmk-1: (allele) WB:WBVar00249708
- pmt-1: (allele) WB:WBVar01429582; (allele) WB:WBVar02125571; (RNAi) WBPaper00029127; 1 more
- pmt-2: (RNAi) WBPaper00027622
- pnk-1: (allele) WB:WBVar01474206; (RNAi) WBPaper00038381
- pnpt-1: (allele) WB:WBVar00250871
- pod-1: (RNAi) WBPaper00038381
- pole-1 (DNA polymerase epsilon catalytic subunit): (RNAi) WBPaper00040984; (RNAi) WBPaper00036019
- pole-2 (putative DNA polymerase epsilon subunit 2): (RNAi) WBPaper00029258
- pole-3: (RNAi) WBPaper00027756
- polg-1: (allele) WB:WBVar00251532
- polq-1: (allele) WB:WBVar00250334
- pop-1: (RNAi) WBPaper00029258; (RNAi) WBPaper00038381; (RNAi) WBPaper00040190; 1 more
- popl-1 (Ribonucleases P/MRP protein subunit popl-1): (allele) WB:WBVar00249734
- pos-1: (RNAi) WBPaper00046719
- pot-3: (allele) WB:WBVar00252340
- ppfr-1: (allele) WB:WBVar00251115
- ppfr-4: (RNAi) WBPaper00029258
- pph-4.1: (allele) WB:WBVar00250438; (allele) WB:WBVar00250580
- pph-6: (allele) WB:WBVar00252134
- ppk-1: (RNAi) WBPaper00038381
- ppm-1.A: (allele) WB:WBVar02148285
- ppm-1.G: (RNAi) WBPaper00040559
- pps-1: (allele) WB:WBVar00250126
- pptr-1: (allele) WB:WBVar02148350
- pptr-2: (allele) WB:WBVar00600806
- pqbp-1.1: (allele) WB:WBVar00251130
- pqm-1 (Zinc finger transcription factor pqm-1): (allele) WB:WBVar00249890
- pqn-70 (Prion-like-(Q/N-rich)-domain-bearing protein): (allele) WB:WBVar00250444
- pqn-80: (RNAi) WBPaper00038381
- praf-3: (allele) WB:WBVar00250989
- prde-1: (allele) WB:WBVar00296355
- prel-1: (allele) WB:WBVar00252270
- prg-1: (allele) WBPaper00031903; (allele) WBPaper00031961
- pri-1: (RNAi) WBPaper00029258; (RNAi) WBPaper00036019
- pri-2: (RNAi) WBPaper00036019
- pro-1: (allele) WB:WBVar00090923; (RNAi) WBPaper00036019
- pro-2: (allele) WBPaper00028280; (RNAi) WBPaper00040559
- pros-1: (allele) WB:WBVar00249310
- prp-17: (RNAi) WBPaper00029258; (RNAi) WBPaper00036244
- prp-19: (RNAi) WBPaper00029258; (RNAi) WBPaper00032287; (RNAi) WBPaper00038381
- prp-21 (uncharacterized protein): (RNAi) WBPaper00029258; (RNAi) WBPaper00036244; (RNAi) WBPaper00040984
- prp-31: (allele) WB:WBVar02125506; (RNAi) WBPaper00029258; (RNAi) WBPaper00036244
- prp-38: (RNAi) WBPaper00032287; (RNAi) WBPaper00038381
- prp-4: (RNAi) WBPaper00029258; (RNAi) WBPaper00036244; (RNAi) WBPaper00038381
- prp-40 (Pre-mRNA-processing factor 40 homolog B;WW domain-containing protein ZK1098.1): (RNAi) WBPaper00036244
- prp-6: (RNAi) WBPaper00029258
- prp-8: (allele) WBPaper00032287; (allele) WBPaper00059062; (allele) WB:WBVar02125152; 3 more
- prp-9 (Matrin-type domain-containing protein): (RNAi) WBPaper00029258; (RNAi) WBPaper00036244; (RNAi) WBPaper00036019
- prpf-4: (RNAi) WBPaper00029258
- prx-1: (allele) WB:WBVar00249440
- prx-3 (Peroxisomal biogenesis factor 3): (allele) WB:WBVar01474463
- prx-5: (allele) WB:WBVar00296734
- pry-1: (RNAi) WBPaper00027135; (RNAi) WBPaper00029258
- pssy-2: (allele) WB:WBVar00250915
- pst-1: (allele) WB:WBVar00252059
- ptc-1 (Protein patched homolog 1;SSD domain-containing protein): (RNAi) WBPaper00038381; (RNAi) WBPaper00004265; (RNAi) WBPaper00040984
- ptc-3: (allele) WB:WBVar00251790
- ptp-3: (RNAi) WBPaper00027756
- ptpn-22: (allele) WB:WBVar01429555
- ptr-23: (RNAi) WBPaper00027756
- ptr-24: (RNAi) WBPaper00027756
- ptr-4: (RNAi) WBPaper00027756
- puf-12 (Pumilio domain-containing protein 12): (RNAi) WBPaper00005486
- puf-3: (RNAi) WBPaper00038381
- puf-8: (allele) WB:WBVar00091600
- pwp-1: (allele) WB:WBVar02146663
- pxn-2 (Peroxidasin homolog pxn-2): (allele) WB:WBVar00252139
- pygl-1: (allele) WB:WBVar00597538
- pygo-1: (allele) WB:WBVar02125626
- pyp-1: (RNAi) WBPaper00040984
- qua-1: (RNAi) WBPaper00027756
- R02F2.7: (RNAi) WBPaper00029258
- R04F11.2: (allele) WB:WBVar00252027
- R05D11.9: (allele) WB:WBVar00251535
- R05G6.18: (allele) WB:WBVar00250512
- R06B9.7: (allele) WB:WBVar00251731
- R06F6.8: (allele) WB:WBVar00251806
- R07B1.20: (allele) WB:WBVar00249312
- R07H5.11: (allele) WB:WBVar02145163
- R07H5.12: (allele) WB:WBVar02145163
- R07H5.13: (allele) WB:WBVar02145163
- R07H5.14: (allele) WB:WBVar02145163
- R07H5.9: (allele) WB:WBVar02145163
- R107.10: (allele) WB:WBVar02145120
- R107.11: (allele) WB:WBVar02145120
- R107.2: (allele) WB:WBVar02145120
- R107.5: (allele) WB:WBVar02145120
- R107.9: (allele) WB:WBVar02145120
- R10E4.6: (RNAi) WBPaper00027135
- R10E4.7 (GP-PDE domain-containing protein): (RNAi) WBPaper00027135
- R11.t2: (RNAi) WBPaper00036429
- R11.t3: (RNAi) WBPaper00036429
- R11G1.1: (allele) WB:WBVar02146295
- R11G1.10: (allele) WB:WBVar02146295
- R11G1.11: (allele) WB:WBVar02146295
- R11G1.2: (allele) WB:WBVar02146295
- R11G1.7: (allele) WB:WBVar02146295
- R11G1.8: (allele) WB:WBVar02146295
- R11G1.9: (allele) WB:WBVar02146295
- R13.9: (allele) WB:WBVar00251586
- R13A5.11: (allele) WB:WBVar00600997
- R144.11: (RNAi) WBPaper00029258
- R144.13: (allele) WB:WBVar00251371
- R144.18 (ncRNA): (RNAi) WBPaper00029258
- R148.3: (allele) WB:WBVar00252887
- R151.11: (RNAi) WBPaper00038381
- R151.12: (RNAi) WBPaper00038381
- R151.13: (RNAi) WBPaper00038381
- R151.8: (RNAi) WBPaper00040559
- R166.8: (allele) WB:WBVar00251552
- R166.9: (allele) WB:WBVar00251552
- R186.3: (allele) WB:WBVar02125497; (allele) WB:WBVar02125498; (RNAi) WBPaper00038381
- R186.8: (RNAi) WBPaper00038381
- R53.4: (RNAi) WBPaper00006488; (RNAi) WBPaper00040559
- R53.5: (allele) WB:WBVar00252399
- rab-1: (RNAi) WBPaper00025163; (RNAi) WBPaper00006488; (RNAi) WBPaper00038381; 1 more
- rab-10: (RNAi) WBPaper00029258
- rab-11.1: (allele) WB:WBVar00251008; (allele) WB:WBVar00251195; (allele) WB:WBVar00251242; 1 more
- rab-18: (allele) WB:WBVar00250998; (RNAi) WBPaper00036244
- rab-5: (RNAi) WBPaper00038381
- rab-6.1: (allele) WB:WBVar00250978; (allele) WB:WBVar00251063; (allele) WB:WBVar02145120
- rab-7: (allele) WB:WBVar01473771
- rabs-5: (allele) WB:WBVar00250982
- rack-1: (allele) WB:WBVar00251176; (RNAi) WBPaper00031019; (RNAi) WBPaper00034709; 2 more
- rad-50 (DNA repair protein rad-50;Zinc-hook domain-containing protein): (allele) WB:WBVar00251511
- rad-54.L: (allele) WB:WBVar00250141; (allele) WB:WBVar00250275
- rae-1: (allele) WB:WBVar00251617; (allele) WB:WBVar00251627; (RNAi) WBPaper00006202; 1 more
- ral-1: (allele) WB:WBVar00251601; (allele) WB:WBVar00597537; (RNAi) WBPaper00038381
- ran-1: (allele) WB:WBVar00317447; (RNAi) WBPaper00038381
- ran-2: (allele) WB:WBVar00252240; (RNAi) WBPaper00038381
- ran-3: (RNAi) WBPaper00038381
- ran-4: (allele) WB:WBVar00250103; (allele) WB:WBVar00250432; (RNAi) WBPaper00040559
- rap-1: (allele) WB:WBVar00249886
- rars-1: (RNAi) WBPaper00038381
- rars-2: (RNAi) WBPaper00027756
- rba-1: (allele) WB:WBVar00251898
- rbbp-5: (allele) WB:WBVar00252196
- rbm-22 (Pre-mRNA-splicing factor RBM22): (RNAi) WBPaper00029258; (RNAi) WBPaper00036244; (RNAi) WBPaper00036019
- rbm-34: (RNAi) WBPaper00029258; (RNAi) WBPaper00040559
- rbm-39 (RRM domain-containing protein): (RNAi) WBPaper00029258
- rbm-42 (RNA-binding protein 42): (RNAi) WBPaper00029258
- rbmx-2: (allele) WB:WBVar02125566; (RNAi) WBPaper00036244
- rbpl-1: (allele) WB:WBVar00597560
- rbx-1: (RNAi) WBPaper00029258; (RNAi) WBPaper00038381
- rbx-2: (RNAi) WBPaper00028947
- ref-2: (allele) WB:WBVar00249625
- rege-1: (allele) WB:WBVar02145141
- rei-2: (RNAi) WBPaper00038381
- repo-1: (RNAi) WBPaper00029258; (RNAi) WBPaper00040559
- rfc-1: (allele) WB:WBVar02125254; (RNAi) WBPaper00005486
- rfk-1: (allele) WB:WBVar02144068
- rfl-1: (allele) WBPaper00033469
- rfp-1: (allele) WB:WBVar00249968; (RNAi) WBPaper00029258
- rga-2: (allele) WB:WBVar00251653
- rga-3: (RNAi) WBPaper00038381
- rgr-1: (RNAi) WBPaper00036429
- rha-1: (RNAi) WBPaper00005486
- rha-2 (Putative ATP-dependent RNA helicase rha-2): (RNAi) WBPaper00029258; (RNAi) WBPaper00040559
- rheb-1: (allele) WB:WBVar00253021; (allele) WB:WBVar00296718
- rhgf-3: (RNAi) WBPaper00038381
- rho-1: (RNAi) WBPaper00038381; (RNAi) WBPaper00036019
- rib-1: (allele) WBPaper00029050
- rib-2: (allele) WB:WBVar00249740
- ribo-1: (RNAi) WBPaper00038381
- ric-7: (allele) WB:WBVar02148287
- rict-1: (allele) WB:WBVar00296347
- rig-3: (allele) WB:WBVar00251911
- rike-1: (RNAi) WBPaper00038381
- ril-1: (RNAi) WBPaper00026635
- riok-1: (allele) WB:WBVar00252383; (RNAi) WBPaper00029258; (RNAi) WBPaper00046459
- riok-2: (allele) WB:WBVar00252412
- rmd-1: (allele) WB:WBVar00250450
- rmd-3: (allele) WB:WBVar00251488
- rme-2 (EGF-like domain-containing protein): (RNAi) WBPaper00028972; (RNAi) WBPaper00038381
- rme-8: (RNAi) WBPaper00038381
- rmh-2: (allele) WB:WBVar02148356
- rml-4: (allele) WB:WBVar00252704
- rnf-113: (RNAi) WBPaper00036244
- rnp-4: (RNAi) WBPaper00029258; (RNAi) WBPaper00036244; (RNAi) WBPaper00040559; 1 more
- rnp-5: (RNAi) WBPaper00036244
- rnp-6: (RNAi) WBPaper00029258; (RNAi) WBPaper00036244
- rnp-7: (RNAi) WBPaper00036244
- rnp-8: (allele) WBPaper00033205
- rnr-1: (allele) WB:WBVar00251811; (RNAi) WBPaper00029258; (RNAi) WBPaper00038381; 1 more
- rnr-2: (allele) WB:WBVar00252526; (RNAi) WBPaper00038381; (RNAi) WBPaper00032112
- rnt-1: (RNAi) WBPaper00027756
- rog-1: (allele) WB:WBVar00250051; (RNAi) WBPaper00036021; (RNAi) WBPaper00038381
- rol-3: (allele) WB:WBVar00252448; (allele) WB:WBVar00252488; (allele) WB:WBVar02141129; 1 more
- romo-1: (allele) WB:WBVar00252030
- rpa-1: (RNAi) WBPaper00036019
- rpa-2: (RNAi) WBPaper00005486
- rpap-2: (RNAi) WBPaper00025139
- rpb-11: (RNAi) WBPaper00029258; (RNAi) WBPaper00031019; (RNAi) WBPaper00036244; 2 more
- rpb-12: (RNAi) WBPaper00029258
- rpb-2: (RNAi) WBPaper00036244; (RNAi) WBPaper00038381; (RNAi) WBPaper00049830
- rpb-3 (DNA-directed RNA polymerase RpoA/D/Rpb3-type domain-containing protein): (allele) WB:WBVar00597561; (RNAi) WBPaper00036244
- rpb-5: (RNAi) WBPaper00036244
- rpb-6: (RNAi) WBPaper00036244
- rpb-8: (RNAi) WBPaper00029258; (RNAi) WBPaper00044530
- rpc-1: (RNAi) WBPaper00036019; (RNAi) WBPaper00049830
- rpc-2: (RNAi) WBPaper00038381; (RNAi) WBPaper00040559; (RNAi) WBPaper00040984; 1 more
- rpc-25 (DNA-directed RNA polymerase III subunit RPC8): (RNAi) WBPaper00038381
- rpia-1: (allele) WB:WBVar02125591
- rpl-10a: (allele) WB:WBVar01474211; (RNAi) WBPaper00038381
- rpl-10L: (RNAi) WBPaper00038381
- rpl-11.1: (RNAi) WBPaper00036429; (RNAi) WBPaper00038381
- rpl-12: (allele) WB:WBVar02146663; (RNAi) WBPaper00038381
- rpl-13 (Large ribosomal subunit protein eL13): (RNAi) WBPaper00038381; (RNAi) WBPaper00040559
- rpl-14: (allele) WB:WBVar00250129; (RNAi) WBPaper00038381
- rpl-15: (RNAi) WBPaper00038381
- rpl-17: (allele) WB:WBVar01474433; (RNAi) WBPaper00038381
- rpl-18: (RNAi) WBPaper00038381
- rpl-18A: (RNAi) WBPaper00038381
- rpl-19: (RNAi) WBPaper00038381
- rpl-21: (RNAi) WBPaper00038381
- rpl-22: (allele) WB:WBVar00249901; (allele) WB:WBVar00249969; (RNAi) WBPaper00038381
- rpl-23: (RNAi) WBPaper00038381
- rpl-23A.1: (RNAi) WBPaper00029258; (RNAi) WBPaper00028381; (RNAi) WBPaper00040559
- rpl-23A.2: (RNAi) WBPaper00004509; (RNAi) WBPaper00038381; (RNAi) WBPaper00028381
- rpl-26 (Large ribosomal subunit protein uL24): (RNAi) WBPaper00038381
- rpl-3: (RNAi) WBPaper00036244; (RNAi) WBPaper00038381
- rpl-30: (RNAi) WBPaper00029258; (RNAi) WBPaper00038381
- rpl-31: (RNAi) WBPaper00029258; (RNAi) WBPaper00038381
- rpl-32: (allele) WB:WBVar01474220
- rpl-34: (allele) WB:WBVar01474210
- rpl-35: (RNAi) WBPaper00038381
- rpl-36 (Large ribosomal subunit protein eL36): (RNAi) WBPaper00038381
- rpl-36A: (RNAi) WBPaper00029258; (RNAi) WBPaper00038381; (RNAi) WBPaper00040559
- rpl-37.2: (RNAi) WBPaper00029258
- rpl-38: (RNAi) WBPaper00029258
- rpl-39: (RNAi) WBPaper00029258; (RNAi) WBPaper00038381
- rpl-4 (Large ribosomal subunit protein uL4): (RNAi) WBPaper00036244; (RNAi) WBPaper00038381
- rpl-5: (RNAi) WBPaper00036244; (RNAi) WBPaper00038381
- rpl-6: (RNAi) WBPaper00038381
- rpl-7: (RNAi) WBPaper00038381
- rpl-7A: (RNAi) WBPaper00038381
- rpl-8: (RNAi) WBPaper00038381
- rpl-9: (RNAi) WBPaper00038381
- rplp-0: (allele) WB:WBVar00251585; (allele) WB:WBVar01429620; (RNAi) WBPaper00038381; 1 more
- rplp-2.1: (RNAi) WBPaper00040559
- rpn-1: (allele) WBPaper00056554; (RNAi) WBPaper00038381
- rpn-10: (allele) WBPaper00056554
- rpn-11: (allele) WBPaper00056554
- rpn-2: (RNAi) WBPaper00038381
- rpn-3: (RNAi) WBPaper00038381
- rpn-5: (RNAi) WBPaper00029258
- rpn-6.1: (RNAi) WBPaper00038381; (RNAi) WBPaper00036019
- rpn-7: (RNAi) WBPaper00038381; (RNAi) WBPaper00036019
- rpn-8: (allele) WBPaper00056554
- rpoa-12: (RNAi) WBPaper00029258
- rpoa-2: (allele) WBPaper00044530; (allele) WB:WBVar02141142
- rps-10: (RNAi) WBPaper00038381
- rps-11: (RNAi) WBPaper00038381
- rps-12: (RNAi) WBPaper00029258; (RNAi) WBPaper00038381
- rps-13: (RNAi) WBPaper00038381
- rps-14: (RNAi) WBPaper00038381; (RNAi) WBPaper00034755
- rps-15: (RNAi) WBPaper00038381
- rps-16: (RNAi) WBPaper00038381
- rps-17: (RNAi) WBPaper00038381
- rps-18: (RNAi) WBPaper00038381
- rps-19 (Small ribosomal subunit protein eS19): (RNAi) WBPaper00038381; (RNAi) WBPaper00040559
- rps-2: (RNAi) WBPaper00036244; (RNAi) WBPaper00038381
- rps-20 (Small ribosomal subunit protein uS10): (RNAi) WBPaper00038381
- rps-21: (RNAi) WBPaper00038381; (RNAi) WBPaper00036019
- rps-23: (RNAi) WBPaper00038381
- rps-24: (RNAi) WBPaper00038381
- rps-27A: (RNAi) WBPaper00038381
- rps-28: (RNAi) WBPaper00038381; (RNAi) WBPaper00036019
- rps-29: (RNAi) WBPaper00038381; (RNAi) WBPaper00036019
- rps-3: (RNAi) WBPaper00038381
- rps-3A: (RNAi) WBPaper00026635; (RNAi) WBPaper00038381
- rps-5: (RNAi) WBPaper00038381
- rps-6: (RNAi) WBPaper00038381
- rps-7: (RNAi) WBPaper00036244; (RNAi) WBPaper00038381
- rps-8: (RNAi) WBPaper00026635; (RNAi) WBPaper00038381
- rps-9: (RNAi) WBPaper00036244; (RNAi) WBPaper00038381
- rpsa-1 (Small ribosomal subunit protein uS2): (RNAi) WBPaper00026635; (RNAi) WBPaper00038381
- rpt-1: (RNAi) WBPaper00038381
- rpt-3: (RNAi) WBPaper00038381
- rpt-4: (RNAi) WBPaper00038381
- rpt-5: (RNAi) WBPaper00026635; (RNAi) WBPaper00038381
- rpt-6: (allele) WBPaper00056554; (allele) WB:WBVar00251524
- rrf-3: (allele) WBPaper00035199; (allele) WBPaper00038150; (allele) WB:WBVar00087749; 1 more
- rrn-1.1 (18S ribosomal RNA): (allele) WB:WBVar02148058
- rrn-2.1: (allele) WB:WBVar02148058
- rrn-3.1: (allele) WB:WBVar02148058
- rrn-4.2: (allele) WB:WBVar00250322
- rrsr-1: (allele) WB:WBVar00250546; (RNAi) WBPaper00038381; (RNAi) WBPaper00040559
- rsa-1: (allele) WB:WBVar00317560
- rskn-2: (allele) WB:WBVar00249741
- rsks-1: (allele) WB:WBVar00250684
- rsl-24D1: (allele) WB:WBVar02125628
- rsp-1: (allele) WB:WBVar00249752; (RNAi) WBPaper00003988; (RNAi) WBPaper00005023
- rsp-3: (RNAi) WBPaper00029258
- rsp-6: (RNAi) WBPaper00003988; (RNAi) WBPaper00005023
- rsp-7: (allele) WB:WBVar00252094
- rsp-8 (RNA-binding protein;RRM domain-containing protein): (RNAi) WBPaper00003988; (RNAi) WBPaper00029258; (RNAi) WBPaper00038381
- rsr-1: (RNAi) WBPaper00005023
- rsr-2: (allele) WB:WBVar00251478; (RNAi) WBPaper00029258; (RNAi) WBPaper00042477
- rtcb-1: (allele) WBPaper00045971
- rtfo-1: (allele) WB:WBVar01429631; (allele) WB:WBVar01474337; (RNAi) WBPaper00029258
- ruvb-1: (allele) WB:WBVar00251619; (RNAi) WBPaper00031057; (RNAi) WBPaper00040559
- ruvb-2: (RNAi) WBPaper00031057; (RNAi) WBPaper00005486
- sacy-1: (allele) WBPaper00041364
- saeg-2: (allele) WB:WBVar00252211
- sam-4: (RNAi) WBPaper00038381
- samp-1: (allele) WB:WBVar00251555; (RNAi) WBPaper00029258
- sams-1: (allele) WB:WBVar00252517; (RNAi) WBPaper00038215; (RNAi) WBPaper00042257
- sams-3 (putative S-adenosylmethionine synthase 3): (RNAi) WBPaper00029258
- sams-5: (RNAi) WBPaper00029258
- san-1: (RNAi) WBPaper00029258
- sap-49: (RNAi) WBPaper00029258; (RNAi) WBPaper00036244
- sar-1: (RNAi) WBPaper00025163; (RNAi) WBPaper00038381
- sart-3: (allele) WBPaper00065306; (allele) WB:WBVar02141111
- sas-4: (allele) WBPaper00038325; (RNAi) WBPaper00025139; (RNAi) WBPaper00040559
- sas-5: (RNAi) WBPaper00040559
- sas-6: (allele) WBPaper00038325; (allele) WB:WBVar00296690
- sas-7: (allele) WBPaper00050643
- sax-1: (allele) WB:WBVar02146295
- sbp-1 (Processed sterol regulatory element binding protein sbp-1): (allele) WB:WBVar00251719; (RNAi) WBPaper00029258; (RNAi) WBPaper00040984
- sca-1: (RNAi) WBPaper00026635; (RNAi) WBPaper00038381
- scc-1: (RNAi) WBPaper00005937
- scc-2: (allele) WB:WBVar00251235; (allele) WB:WBVar00251239
- scl-26: (allele) WB:WBVar02146857
- sco-1: (RNAi) WBPaper00029258; (RNAi) WBPaper00040559
- scp-1: (allele) WB:WBVar02146654
- scpl-4 (Mitochondrial import inner membrane translocase subunit TIM50): (RNAi) WBPaper00040984
- scyl-1: (allele) WB:WBVar00252828
- sdc-2: (allele) WBPaper00001171; (RNAi) WBPaper00027756
- sdha-1: (allele) WB:WBVar00251024
- sdhb-1: (allele) WB:WBVar02146654; (RNAi) WBPaper00029258; (RNAi) WBPaper00040984
- sds-22: (allele) WB:WBVar00317456; (allele) WB:WBVar02145162
- sdz-1: (allele) WB:WBVar00250448
- sdz-24: (RNAi) WBPaper00029258
- sec-10: (allele) WBPaper00045906; (allele) WB:WBVar00252118
- sec-11: (RNAi) WBPaper00040984; (RNAi) WBPaper00036019
- sec-12: (RNAi) WBPaper00004509; (RNAi) WBPaper00038381; (RNAi) WBPaper00038310
- sec-15: (allele) WB:WBVar00251312
- sec-16A.1: (allele) WB:WBVar00597623; (RNAi) WBPaper00038381; (RNAi) WBPaper00038310
- sec-23: (allele) WB:WBVar01474110; (allele) WB:WBVar02125567; (RNAi) WBPaper00025163; 2 more
- sec-24.1: (allele) WB:WBVar00600886; (allele) WB:WBVar00604027; (RNAi) WBPaper00038381; 1 more
- sec-24.2: (allele) WB:WBVar00597635; (allele) WB:WBVar01474161; (RNAi) WBPaper00038310
- sec-3: (allele) WB:WBVar00252215
- sec-31 (WD_REPEATS_REGION domain-containing protein): (allele) WB:WBVar02125197; (RNAi) WBPaper00038310
- sec-5: (allele) WB:WBVar00250436; (allele) WB:WBVar00250488
- sec-6: (allele) WB:WBVar00317352; (RNAi) WBPaper00060632
- sec-61.A: (allele) WB:WBVar00600827; (RNAi) WBPaper00038381
- sec-61.B: (allele) WB:WBVar00250946
- sec-61.G: (allele) WB:WBVar00095049
- sec-62 (Translocation protein SEC62): (allele) WB:WBVar00251156
- sec-8: (RNAi) WBPaper00029258
- seip-1: (allele) WB:WBVar00252738
- sem-4: (allele) WB:WBVar00249586
- sem-5: (allele) WB:WBVar01474187; (RNAi) WBPaper00027756; (RNAi) WBPaper00046120
- sep-1: (allele) WBPaper00003985; (allele) WBPaper00040142; (RNAi) WBPaper00026635; 1 more
- ser-3: (RNAi) WBPaper00029258
- set-1: (allele) WB:WBVar00250785
- set-16: (RNAi) WBPaper00027135
- set-2: (RNAi) WBPaper00029258
- set-4: (allele) WB:WBVar00250799
- sex-1: (RNAi) WBPaper00027756; (RNAi) WBPaper00029258
- sfa-1: (allele) WBPaper00035439; (allele) WB:WBVar00252102; (RNAi) WBPaper00029258; 1 more
- sft-4: (allele) WB:WBVar00249850; (RNAi) WBPaper00029258
- sftb-1: (allele) WBPaper00058725; (RNAi) WBPaper00036244; (RNAi) WBPaper00038381
- sftb-2 (PSP proline-rich domain-containing protein): (RNAi) WBPaper00029258
- sftd-3: (RNAi) WBPaper00040984
- shv-1: (allele) WB:WBVar00095078
- sid-3: (allele) WB:WBVar00249390
- sig-7: (allele) WB:WBVar00051622; (RNAi) WBPaper00029258
- sir-2.4 (NAD-dependent protein deacetylase sir-2.4): (allele) WB:WBVar00251645
- skn-1: (allele) WBPaper00037063; (allele) WB:WBVar00252099; (allele) WB:WBVar02141090; 1 more
- skp-1: (RNAi) WBPaper00036244; (RNAi) WBPaper00038381
- skr-1 (Skp1-related protein): (allele) WBPaper00032114; (RNAi) WBPaper00029258
- skr-10: (RNAi) WBPaper00029258
- skr-17: (RNAi) WBPaper00029258
- skr-2: (RNAi) WBPaper00029258
- slc-25A37: (allele) WB:WBVar01474212
- slc-30A5: (allele) WB:WBVar00252513
- slcf-1: (allele) WB:WBVar00251194
- sld-2: (RNAi) WBPaper00029258
- sle-1: (allele) WBPaper00003120
- slmp-1: (allele) WB:WBVar00252540
- slr-2: (allele) WB:WBVar00296701
- sls-2.1: (allele) WB:WBVar02148200
- sluh-7: (RNAi) WBPaper00029258; (RNAi) WBPaper00036244
- sly-1: (allele) WB:WBVar00249544; (RNAi) WBPaper00038381; (RNAi) WBPaper00040559
- sma-3: (allele) WB:WBVar00253010
- sma-4: (allele) WB:WBVar00296306
- sma-5: (allele) WB:WBVar00249494
- smap-1: (allele) WB:WBVar00296345
- smc-3: (RNAi) WBPaper00036019
- smc-4: (allele) WBPaper00032450
- smgl-1 (Neuroblastoma-amplified sequence): (RNAi) WBPaper00038381; (RNAi) WBPaper00040984
- smgl-2: (RNAi) WBPaper00040559
- smk-1: (allele) WB:WBVar00251784; (allele) WB:WBVar00251970; (RNAi) WBPaper00029258
- smn-1: (allele) WBPaper00032235; (RNAi) WBPaper00003775; (RNAi) WBPaper00040559; 1 more
- smo-1 (Small ubiquitin-related modifier): (allele) WBPaper00035491; (RNAi) WBPaper00040559; (RNAi) WBPaper00036019; 1 more
- smr-1 (Tudor domain-containing protein): (RNAi) WBPaper00029258; (RNAi) WBPaper00036244
- sna-1: (allele) WB:WBVar00251880; (RNAi) WBPaper00029092
- sna-2: (allele) WB:WBVar00251757; (allele) WB:WBVar00251879; (allele) WB:WBVar00251935; 1 more
- sna-3: (RNAi) WBPaper00038381; (RNAi) WBPaper00036019
- snap-1: (allele) WB:WBVar00251013; (RNAi) WBPaper00038381; (RNAi) WBPaper00040559
